Organism: Mus musculus
Source: Alliance of Genome Resources disease annotations
Evidence codes: IEA electronic annotation

Associated genes (2):
- Cntnap2 (contactin associated protein-like 2): implicated via orthology, IEA based on CNTNAP2 (Hsa)
- Tm4sf20 (transmembrane 4 L six family member 20): implicated via orthology, IEA based on TM4SF20 (Hsa)

Disease: specific language impairment
A language disorder characterized by difficulty in language acquisition despite otherwise normal development and in the absence of any obvious explanatory factors.
Identifier: DOID:0060244
Synonyms: specific language disorder; specific language disorders
Parent terms: is a Language Development Disorders
